PMC2820080__F4
Homo sapiens, Harmonizome dataset PFOCR Pathway Figure Associations 2023

Transcriptome Profiles of Carcinoma-in-Situ and Invasive Non-Small Cell Lung Cancer as Revealed by SAGE (Pathway Figure Optical Character Recognition, )

Study: PMC2820080
Link: https://pfocr.wikipathways.org/figures/PMC2820080__F4.html
Set type: pathway

Genes (42):
- NAMPT (nicotinamide phosphoribosyltransferase)
- KRT14 (keratin 14)
- TGFBI (transforming growth factor beta induced)
- CNFN (cornifelin)
- CXCL14 (C-X-C motif chemokine ligand 14)
- MALL (mal, T cell differentiation protein like)
- SFN (stratifin)
- SMC4 (structural maintenance of chromosomes 4)
- SBSN (suprabasin)
- GNG11 (G protein subunit gamma 11)
- NCCRP1 (NCCRP1, F-box associated domain containing)
- DSP (desmoplakin)
- SI (sucrase-isomaltase)
- LTBP2 (latent transforming growth factor beta binding protein 2)
- CD109 (CD109 molecule)
- PC (pyruvate carboxylase)
- YWHAZ (tyrosine 3-monooxygenase/tryptophan 5-monooxygenase activation protein zeta)
- MGA (MAX dimerization protein MGA)
- EGFL7 (EGF like domain multiple 7)
- PI3 (peptidase inhibitor 3)
- CCR2 (C-C motif chemokine receptor 2)
- DST (dystonin)
- GPNMB (glycoprotein nmb)
- MAL2 (mal, T cell differentiation protein 2)
- EHD2 (EH domain containing 2)
- LUM (lumican)
- IGFBP4 (insulin like growth factor binding protein 4)
- FOSL2 (FOS like 2, AP-1 transcription factor subunit)
- MSN (moesin)
- SERPINE1 (serpin family E member 1)
- CSTA (cystatin A)
- LMNA (lamin A/C)
- SRR (serine racemase)
- HSPB1 (heat shock protein family B (small) member 1)
- CDKN3 (cyclin dependent kinase inhibitor 3)
- LIM2 (lens intrinsic membrane protein 2)
- PCDH1 (protocadherin 1)
- SPARC (secreted protein acidic and cysteine rich)
- STAB1 (stabilin 1)
- TIMP2 (TIMP metallopeptidase inhibitor 2)
- ADM (adrenomedullin)
- ENG (endoglin)
